# Bilateral renal hypoplasia

Organism: Homo sapiens
Source: DisGeNET, all sources
Class: Congenital Abnormality

Score 0.3 or more (2):
- PAX2 (paired box 2)
- PBX1 (PBX homeobox 1)

Score 0.1 to 0.3 (4):
BCL2, ATRX, CENPF, PUF60

Score below 0.1, mostly text-mined (2):
- SALL1 (spalt like transcription factor 1)
- SIX1 (SIX homeobox 1)

UMLS: C0431692
